Organism: Homo sapiens
Source: Gene Ontology annotations
Aspect: biological process
Evidence codes: IBA biological aspect of ancestor; IDA direct assay; IEA electronic annotation; IGI genetic interaction; IMP mutant phenotype; ISS sequence or structural similarity

Genes annotated directly (23):
- AIF1 (allograft inflammatory factor 1): involved in, IDA PMID:15117732
- DEFB124 (defensin beta 124): involved in, IDA PMID:24955228
- CREB3 (cAMP responsive element binding protein 3): involved in, IDA PMID:17296613
- S100A7 (S100 calcium binding protein A7): involved in, IDA PMID:18606705
- MOSPD2 (motile sperm domain containing 2): involved in, IDA PMID:28137892
- CCL5 (C-C motif chemokine ligand 5): involved in, IDA PMID:1699135; IDA PMID:19779041; IEA
- CXCL12 (C-X-C motif chemokine ligand 12): involved in, IDA PMID:18802065
- ANO6 (anoctamin 6): involved in, IMP (occurs in macrophage; has input CCL2) PMID:25651887; IEA
- TNFSF18 (TNF superfamily member 18): involved in, IEA
- S100A14 (S100 calcium binding protein A14): involved in, IDA PMID:18606705; IBA
- CXCL17 (C-X-C motif chemokine ligand 17): involved in, IMP PMID:23115081; IBA
- DEFB131A (defensin beta 131A): involved in, IMP (part of epithelial cell of prostate) PMID:26649771
- PLA2G7 (phospholipase A2 group VII): involved in, IDA PMID:8624782
- FPR2 (formyl peptide receptor 2): involved in, IGI with APP (part of cellular response to amyloid-beta; occurs in monocyte) PMID:11160457
- CCL1 (C-C motif chemokine ligand 1): involved in, IDA PMID:1557400
- CCR2 (C-C motif chemokine receptor 2): involved in, IDA PMID:18587271; IEA; ISS
- CXCL10 (C-X-C motif chemokine ligand 10): involved in, IDA PMID:8608232
- LGMN (legumain): involved in, IDA (occurs in vein endothelial cell) PMID:18377911
- SERPINE1 (serpin family E member 1): involved in, IMP PMID:19916862
- CX3CR1 (C-X3-C motif chemokine receptor 1): involved in, IEA
- CCR1 (C-C motif chemokine receptor 1): involved in, IDA PMID:18587271; IEA
- APP (amyloid beta precursor protein): involved in, IDA (part of cellular response to amyloid-beta) PMID:11160457; IGI with FPR2 (part of cellular response to amyloid-beta; occurs in monocyte) PMID:11160457
- HMGB1 (high mobility group box 1): involved in, IDA PMID:22370717

Complexes and other annotated entities (1):
- Amyloid-beta protein 42 oligomeric complex: involved in, IDA (part of cellular response to amyloid-beta) PMID:11160457

GO term: positive regulation of monocyte chemotaxis
Any process that increases the frequency, rate, or extent of monocyte chemotaxis.
Identifier: GO:0090026
Parent terms: is a positive regulation of leukocyte chemotaxis; is a positive regulation of mononuclear cell migration; is a regulation of monocyte chemotaxis
Regulates: positively regulates monocyte chemotaxis
